retinoic acid receptor signaling pathway
Homo sapiens, Harmonizome dataset GO Biological Process Annotations

The series of molecular signals generated as a consequence of a retinoic acid receptor binding to one of its physiological ligands. (Gene Ontology, GO_0048384)

Link: http://amigo.geneontology.org/amigo/term/GO:0048384
Set type: biological process
Association: gene-biological process associations from curated gene annotations
Measurement: association by literature curation

Genes (17):
- ACTN4 (actinin alpha 4)
- ALDH1A2 (aldehyde dehydrogenase 1 family member A2)
- CYP26A1 (cytochrome P450 family 26 subfamily A member 1)
- CYP26B1 (cytochrome P450 family 26 subfamily B member 1)
- ESRRG (estrogen related receptor gamma)
- KMT2E (lysine methyltransferase 2E (inactive))
- NR1H2 (nuclear receptor subfamily 1 group H member 2)
- PML (PML nuclear body scaffold)
- PTF1A (pancreas associated transcription factor 1a)
- RARA (retinoic acid receptor alpha)
- RARB (retinoic acid receptor beta)
- RARG (retinoic acid receptor gamma)
- RXRA (retinoid X receptor alpha)
- RXRB (retinoid X receptor beta)
- RXRG (retinoid X receptor gamma)
- SNW1 (SNW domain containing 1)
- TBX1 (T-box transcription factor 1)
